# ZNF230 (zinc finger protein 230)

Organism: Homo sapiens
Source: ChEA3 tissue library, pancreas
Content: genes co-expressed with the factor in samples of this tissue

Co-expressed genes (300):
ZNF138, PRIMPOL, NIPSNAP3B, ACTBP8, SMIM8, TASP1, ZNF566, RFESD, RPL10P3, RP13-93L13.2, HNRNPA1P72, KRABD4, ZNF222, AC006509.7, GAPDHP39, RP11-114G11.3, RP11-4M23.4, RP5-1052I5.2, AC005730.2, RPL10P15, RPL23AP46, MIXL1, RPL35AP33, KRT8P48, AC010150.1,
H4C1, SCGB2A2, RP11-483E23.3, RP11-344N17.9, ZNF564, RP11-236P24.1, RP11-449I17.9, MTERF1, LIAS, POTEB2, HNRNPA1P19, ASTE1, NUTF2P4, CTC-281M20.3, OR2U1P, WDSUB1, ZNF101P1, RPL23AP63, CTBP2P2, ZNF699, RP11-378J18.6, SLC9B1P4, RP11-126M14.1, RP4-562J12.1, AC009518.2,
HMGB3P11, MGAT4D, TERB1, HMGB1P32, ARL2BPP10, XXBAC-B476C20.10, SLC9B1P2, AC009518.3, LRRC72, RP11-515C16.1, RP4-799G3.2, RPL22P19, KRT18P24, RP11-758G22.2, ADAM5, GAPDHP42, FRG2HP, RP11-39E3.5, MTND4P7, METTL21C, SPANXD, MTND5P7, NDUFAF4P1, OR1K1, RP11-63A23.2,
RP11-670E13.3, RP11-9M16.3, MGAT4EP, CRYGC, RP11-467H10.1, RP11-235P11.1, SPATA4, YTHDF2P1, OGFOD1P1, ANGPTL5, FRG1KP, PCGF6, SPANXN5, FAM209A, GAPDHP60, RP11-488L18.6, NLRP13, CCR9, SUB1P2, B3GAT2, UBA52P5, RP3-337H4.6, NPM1P17, SPANXN1, POU5F1P5,
SETP10, KRT18P15, OR51C4P, RP11-423E7.1, STAMBP, RP11-114F3.5, RP11-391J13.1, RP11-18B3.2, AC008850.3, HNRNPA1P11, RP3-354N19.3, AC000367.1, ERICH6B, TEX30, RP11-390G14.1, RP4-631H13.4, NDUFAF7, SHLD2P3, IL3, PPHLN1, FRG2DP, ELOCP22, CTC-287O8.1, RP11-72K17.2, OR51B2,
RMDN2, RP11-167N24.3, RP11-366M4.15, UBBP2, ZNF582, R3HDM2P2, BP-2171C21.6, PEAK3, FDPSP3, AP000925.2, NDUFB4P7, RP11-373F14.1, RPL12P28, PNMA6B, MTCO3P9, NDUFAF4P4, RFTN1P1, YEATS4, RP11-541G7.4, ERICH6, RP11-477G18.2, AP000350.6, IGHVII-65-1, ZNF577, RP11-101E5.2,
RP11-974F13.1, NT5CP1, RP13-77O11.8, SSX15P, CTB-147N14.7, RP11-24P24.1, AE000660.21, IGLV3-31, HMGN1P34, RP11-552J9.14, IGHVII-62-1, AC097463.2, KB-288A10.19, IGHVIII-5-2, RP11-536P16.8, IGHVII-60-1, RP11-434J24.3, RP11-401E14.3, ETNPPL, MTND3P24, ELOCP4, HSFY6P, AP000244.11, MEF2AP1, OR5J7P,
CYP3A54P, RP11-148O7.2, RP11-296L20.1, RP11-790L1.3, IGKV1-22, ELOCP13, AC027124.3, RP11-147B8.3, RP11-483E23.5, RP11-536C10.22, USP9YP16, USP9YP23, ZYXP1, CTD-2127O16.2, RP11-586K12.5, MTND4LP25, LCE3B, RP11-529J17.5, RP11-375D13.1, RPL18AP17, ABC12-47043100G14.2, AC004866.1, AC005042.1, AC006499.9, AC007322.5,
AC008622.1, AC008641.1, AC010518.2, AC010518.3, AC011380.1, AC012363.1, AC016734.1, AC018902.1, AC022210.1, AC026449.1, AC055866.1, AC063956.1, AC063956.2, AC069499.1, AC073130.2, AC087499.8, AC087651.1, AC091304.1, AC104581.1, AC105009.1, AC126407.1, AC127391.3, AF196972.10, AL049872.1, AL133475.1,
AL138751.1, AL158839.1, AL162426.1, AL356135.1, AP001888.1, CH17-184J24.2, CH17-184J24.3, CH17-184J24.4, CH17-184J24.5, CH17-220P3.1, CH17-220P3.2, CH17-220P3.3, CR759815.1, CR847794.1, CT476828.1, CT476828.10, CT476828.12, CT476828.13, CT476828.14, CT476828.15, CT476828.16, CT476828.17, CT476828.18, CT476828.19, CT476828.2,
CT476828.23, CT476828.24, CT476828.25, CT476828.3, CT476828.4, CT476828.6, CT476828.7, CT476828.8, CT476828.9, CTD-2031P19.4, CTD-3216D2.4, DUX4L1, DUX4L2, DUX4L3, DUX4L5, DUX4L6, DUX4L7, FABP5P13, GPM6BP1, GPM6BP2, GS1-309P15.3, GU182339.12, GU182339.6, GU182343.7, GU182347.12,
GU182352.6, GU182353.5, GU182354.3, GU182354.5, GU182355.5, GU182358.3, HSFY7P, HSFY8P, IGHD1-1, IGHD1-14, IGHD1-20, IGHD1-26, IGHD1-7, IGHD1OR15-1A, IGHD1OR15-1B, IGHD2-15, IGHD2-2, IGHD2-21, IGHD2-8, IGHD2OR15-2A, IGHD2OR15-2B, IGHD3-16, IGHD3-22, IGHD4-11, IGHD4-17
